# Regulation of Protein Transport (GO:0051223)

Organism: Homo sapiens
Source: Enrichr library GO Biological Process 2026
Set type: genes annotated to a Gene Ontology biological process
Resource: http://www.geneontology.org/

Genes (25):
- P3H1 (prolyl 3-hydroxylase 1)
- DNAJC1 (DnaJ heat shock protein family (Hsp40) member C1)
- RHBDF1 (rhomboid 5 homolog 1)
- SEPTIN8 (septin 8)
- SH3TC2 (SH3 domain and tetratricopeptide repeats 2)
- VAMP4 (vesicle associated membrane protein 4)
- NDEL1 (nudE neurodevelopment protein 1 like 1)
- DNAJA1 (DnaJ heat shock protein family (Hsp40) member A1)
- SCFD1 (sec1 family domain containing 1)
- LCP1 (lymphocyte cytosolic protein 1)
- SNX12 (sorting nexin 12)
- GAPVD1 (GTPase activating protein and VPS9 domains 1)
- RHBDF2 (rhomboid 5 homolog 2)
- ATP13A2 (ATPase cation transporting 13A2)
- CHP1 (calcineurin like EF-hand protein 1)
- PTPN1 (protein tyrosine phosphatase non-receptor type 1)
- PPM1F (protein phosphatase, Mg2+/Mn2+ dependent 1F)
- DISP1 (dispatched RND transporter family member 1)
- HSPA8 (heat shock protein family A (Hsp70) member 8)
- SIRT6 (sirtuin 6)
- ARFIP1 (ARF interacting protein 1)
- INS (insulin)
- SNX3 (sorting nexin 3)
- SAA1 (serum amyloid A1)
- TNF (tumor necrosis factor)
